positive regulation of natural killer cell differentiation
Gallus gallus, Gene Ontology annotations

Any process that activates or increases the frequency, rate or extent of natural killer cell differentiation.

Identifier: GO:0032825
Synonyms: positive regulation of NK cell differentiation; up regulation of natural killer cell differentiation; up-regulation of natural killer cell differentiation; upregulation of natural killer cell differentiation
Parent terms: is a positive regulation of natural killer cell activation; is a regulation of natural killer cell differentiation; is a positive regulation of lymphocyte differentiation
Regulates: positively regulates natural killer cell differentiation
Aspect: biological process
Evidence codes: IEA electronic annotation

Genes annotated directly (3):
- PPP1R36 (protein phosphatase 1 regulatory subunit 36): involved in, IEA
- GAS6 (growth arrest specific 6): involved in, IEA
- RASGRP1 (RAS guanyl releasing protein 1): involved in, IEA
